# CLLU1OS

Organism: Homo sapiens
Source: miEAA, miRTarBase mature

microRNAs (14):
hsa-miR-1229-3p hsa-miR-1248 hsa-miR-4659a-3p hsa-miR-4659b-3p hsa-miR-4768-5p hsa-miR-4778-3p hsa-miR-6511a-3p hsa-miR-6511b-3p hsa-miR-6784-3p hsa-miR-6833-3p hsa-miR-6862-3p hsa-miR-6873-3p hsa-miR-6880-3p hsa-miR-942-5p
